Gene set: RET1 Mutation in Hyperparathyroidism
Species: Homo sapiens
Database: Enrichr library Elsevier Pathway Collection
Set type: genes taking part in a curated pathway
Resource: http://www.transgene.ru/disease-pathways/

Genes (21):
- AKT1 (AKT serine/threonine kinase 1)
- CREB1 (cAMP responsive element binding protein 1)
- ELK1 (ETS transcription factor ELK1)
- GDNF (glial cell derived neurotrophic factor)
- GFRA1 (GDNF family receptor alpha 1)
- GRB2 (growth factor receptor bound protein 2)
- MAP2K1 (mitogen-activated protein kinase kinase 1)
- MAP2K2 (mitogen-activated protein kinase kinase 2)
- MAPK1 (mitogen-activated protein kinase 1)
- MAPK3 (mitogen-activated protein kinase 3)
- MYC (MYC proto-oncogene, bHLH transcription factor)
- NFKBIA (NFKB inhibitor alpha)
- PDPK1 (3-phosphoinositide dependent protein kinase 1)
- PLCG1 (phospholipase C gamma 1)
- PTK2 (protein tyrosine kinase 2)
- RAF1 (Raf-1 proto-oncogene, serine/threonine kinase)
- RASGRF1 (Ras protein specific guanine nucleotide releasing factor 1)
- RET (ret proto-oncogene)
- SHC1 (SHC adaptor protein 1)
- SOS1 (SOS Ras/Rac guanine nucleotide exchange factor 1)
- STAT3 (signal transducer and activator of transcription 3)
